# Glucocorticoid-remediable aldosteronism

Organism: Homo sapiens
Source: Enrichr library Rare Diseases AutoRIF Gene Lists
Set type: genes associated with a disease
Resource: https://amp.pharm.mssm.edu/geneshot/

Genes (33):
DST PAH TP53 APOE CYP17A1 APOB STRADA WNK1 ACE ADRB2 WNK4 KIT CYP11B2 HSD11B2 CACNA1H ATP2B3 CYP1A2 DCT ATP1A1 LPL CYP11B1 POMC PRKAR1A RET CAD
SCNN1B MAL KCNJ5 MC2R CACNA1D FH AGT HSD11B1
